# Chd7 (chromodomain helicase DNA binding protein 7)

Organism: Mus musculus
Source: RegNetwork

Targets (20):
- Arid1a (AT-rich interaction domain 1A)
- Gatad2a (GATA zinc finger domain containing 2A)
- Gli2 (GLI-Kruppel family member GLI2)
- Gli3 (GLI-Kruppel family member GLI3)
- Hes5 (hes family bHLH transcription factor 5)
- Jag1 (jagged 1)
- Klc3 (kinesin light chain 3)
- Mta1 (metastasis associated 1)
- Mta2 (metastasis-associated gene family, member 2)
- Mycn (Mycn proto-oncogene, bHLH transcription factor)
- Ndn (necdin, MAGE family member)
- Olig1 (oligodendrocyte transcription factor 1)
- Rbpj (recombination signal binding protein for immunoglobulin kappa J region)
- Sall3 (spalt like transcription factor 3)
- Smarca4 (SWI/SNF related, matrix associated, actin dependent regulator of chromatin, subfamily a, member 4)
- Smarcc2 (SWI/SNF related BAF chromatin remodeling complex subunit C2)
- Smarce1 (SWI/SNF related BAF chromatin remodeling complex subunit E1)
- Sox2 (SRY (sex determining region Y)-box 2)
- Tulp3 (TUB like protein 3)
- Vars1 (valyl-tRNA synthetase 1)
